Disease: autosomal recessive limb-girdle muscular dystrophy type 23
Species: Rattus norvegicus
Database: Rat Genome Database disease ontology annotations
Description: An autosomal recessive limb-girdle muscular dystrophy characterized by slowly progressive proximal muscle weakness primarily affecting the lower limbs and resulting in gait difficulties that has material basis in y homozygous or compound heterozygous mutation in the LAMA2 gene on chromosome 6q22.
Identifier: DOID:0061132
Synonyms: autosomal recessive limb-girdle muscular dystrophy 23; LGMDR23
Parent terms: is a autosomal recessive limb-girdle muscular dystrophy
Evidence codes: ISO sequence orthology

Genes annotated directly (3):
- Lama2 (laminin subunit alpha 2): ISO from OMIM; ISO from ClinVar PMID:10022829
- Trappc11 (trafficking protein particle complex subunit 11): ISO from ClinVar PMID:25741868
- L1cam (L1 cell adhesion molecule): ISO from ClinVar PMID:25741868
